Set: Adenoma
Species: Homo sapiens
Database: Harmonizome dataset CTD Gene-Disease Associations
Description: A neoplasm arising from the epithelium. It may be encapsulated or non-encapsulated but non-invasive. The neoplastic epithelial cells may or may not display cellular atypia or dysplasia. In the gastrointestinal tract, when dysplasia becomes severe it is sometimes called carcinoma in situ. Representative examples are pituitary gland adenoma, follicular adenoma of the thyroid gland, and adenomas (or adenomatous polyps) of the gastrointestinal tract.. A neoplasm arising from the epithelium. It may be encapsulated or non-encapsulated but non-invasive. The neoplastic epithelial cells may or may not display cellular atypia or dysplasia. In the gastrointestinal tract, when dysplasia becomes severe it is sometimes called carcinoma in situ. Representative examples are pituitary gland adenoma, follicular adenoma of the thyroid gland, and adenomas (or adenomatous polyps) of the gastrointestinal tract. (Experimental Factor Ontology, EFO_0000232)
Link: http://ctdbase.org/detail.go?type=disease&acc=MESH:D000236
Set type: disease
Association: gene-disease associations by manual literature curation
Measurement: association by literature curation

Genes (1603):
BCL2, IGF1, VHL, BCL2L1, KRAS, SELENOP, APC, ABCG2, TRPM7, MTRR, SLC19A1, TCN2, AMACR, TSHR, RBMY1A1, TP53, ATP2A3, ATP1A1, CYP1B1, CTNNB1, PRL, CACNA1D, KCNJ5, GJB1, MUC2,
PTMA, AIP, GJA1, ATP2B3, TXNRD1, ALOX5, PCNA, TNF, CCNB1, CDKN1A, BAX, JUN, IL6, CAT, CYP1A1, CYP1A2, PTGS2, MYC, CCND1, HMOX1, FOS, IL1B, MKI67, TIMP1, CASP3,
NFKB1, RELA, CYP2E1, IFNG, SOD2, NQO1, TGFB1, SOD1, CDK1, VEGFA, IGFBP1, MDM2, SPP1, MAPK1, AHR, GADD45A, EGFR, NFKBIA, CCNA2, NFE2L2, HRAS, MAPK3, EGR1, LGALS3, AKT1,
PARP1, GSTA2, CASP9, MMP9, GSTP1, CCL2, CDK4, NOS2, CCN2, IL1A, BAD, IL2, XDH, ESR1, RB1, ALB, CDK2, GSTM1, BIRC5, UGT1A6, CD44, HSPA1A, CDH1, HSPB1, SLC16A1,
HPRT1, CDKN1B, MMP2, POR, DNMT1, GDF15, PTGS1, EGF, GSR, IL10, CASP8, EPHX1, STMN1, MGMT, SERPINE1, APAF1, STAT3, FAS, HSPE1, CXCL10, TOP2A, ABCC3, ABCC2, GSK3B, INSIG1,
PPARG, ATF3, GCLC, IL4, TNFRSF1A, HMGCS1, GPX1, GSS, CDKN2A, TIMP2, MAPK8, CD36, TSC22D1, SCD, H2AX, IGF2, CXCL1, AR, FASLG, GSTA4, BAK1, CEBPB, SPARC, FN1, ALDH1A1,
UGT1A1, LCN2, HDAC1, ICAM1, CCNE1, IGF1R, VCAM1, FABP4, DUSP6, ID1, OAT, CHEK2, BRCA1, MAPK14, ME1, MT1A, HSPD1, PCK1, FASN, GSTM2, HSPA9, TNFSF10, HSPA5, BTG2, GSTA5,
TIMP3, ACTA2, CDC20, APOA4, DDIT3, PPARA, ID3, GPAM, MMP3, UGCG, FOSL1, CCNG1, APP, AKR1C1, CES3, STAT1, HMGCR, ACSL1, CLU, PTTG1, MCL1, GPX3, CEBPA, MT2A, DUSP1,
CYP2B6, SLC2A2, ALPL, PHLDA3, MPO, CYB5R3, COL1A1, PRKCA, CCL5, GSTT1, SLC2A1, ID2, GHR, BID, IGFBP2, GLUL, SCARB1, S100A8, EHHADH, LBP, CXCL2, SULT1A1, RARA, BBC3, G0S2,
CTSD, NR1I3, HIF1A, COL1A2, HSP90AA1, NOX4, VIM, LGALS1, MSMO1, ASNS, CFLAR, GGT1, GFAP, NR1I2, ANGPTL4, SREBF1, SULT1E1, PECAM1, CBR1, NR3C1, TYMS, F2R, AFP, CYP3A4, ODC1,
TAGLN, RAF1, IL33R, MTOR, BIRC3, IRS2, SULT2A1, CALM1, LPL, GSTA1, EEF1A1, NUPR1, CXCL8, MMP13, SDS, SRC, G6PC1, PTP4A1, DCN, RPS6, HGF, LEP, ATF4, CCL3, ATM,
TTK, PMAIP1, CDC25C, HSF1, TGFB3, RAD51, PLK2, TGIF1, GPX2, AKR1C3, THBS1, TSHB, LY6D, CDH13, HMGB2, RAD51AP1, JAK2, ABCB1, TFRC, GNMT, FKBP4, GADD45B, NAT1, CCN4, UBE2C,
UGT2B17, FDPS, RRM2, TUBB, AURKA, ANXA1, MGST1, UGT1A9, CREB1, IDI1, RBBP4, CYP3A5, IGFBP3, NRG1, RXRA, MMP7, AQP3, BMP2, GPNMB, GAS6, FDFT1, EZR, DHFR, CYP19A1, IKBKB,
IL1R2, IRF1, F3, CKS1B, TFF1, E2F1, ZMAT3, PHGDH, ATP2A1, DNMT3A, TRIB3, BUB1, CES2, GSTM3, CHEK1, NPM1, MSH2, BCL3, JUNB, TGFBR2, IL18, PSMB5, CENPE, G6PD, ARG1,
UGT1A7, APOE, SERPINB2, CENPA, IL12B, TNC, UGT2B7, SQSTM1, GCK, SMAD3, EPHX2, CISH, ETS2, TNFRSF10B, CXCL12, APEX1, ADM, ENPP2, ANXA5, CHUK, AKR7A3, KLF4, GSN, UGT1A3, XIAP,
IL13, PLAU, INCENP, NRIP1, CYP4A11, ABCC4, RAD23B, IER3, DHRS3, AGT, UGT1A8, NR1H3, PGR, FGA, CLOCK, CCNB2, MCM6, KIF11, CD74, ACOX1, TH, NEDD9, TKT, SOX4, RRM2B,
SAA3P, SIRT1, GAST, INSR, EDNRB, NOS3, PHEX, STIP1, FBXO32, KIF2C, WEE1, CYB5A, MMP14, BCL6, EIF4EBP1, AK2, FHIT, CCN5, TK1, RAD50, TNFRSF21, GRB10, GSTA3, CYP17A1, SOX9,
AREG, CRYAB, SGK1, PSMC4, COQ8A, AKT2, TMPO, SLC22A7, ABCC5, SPAG5, SQLE, IL1R1, XBP1, KRT23, SLC3A2, MMP1, KRT5, PSMA2, THBD, COL4A1, TGFBR1, PPARD, GSTO1, IL6ST, KLF10,
PDCD10, PDGFRB, CASP2, ABCB11, CSF2, PDK1, CX3CL1, HSD11B1, NAP1L1, ZFP36L1, FGF2, MCM5, RGS2, TNFAIP3, RPS6KB1, ECE1, KIF20A, UNG, ANXA2, PHLDA2, PRKCH, CYBA, ARNT, CASP1, CYBB,
UBD, SHC1, CEACAM1, DIABLO, ABCC1, TGFA, STAR, FGF21, AKR1B1, FABP1, UGT1A10, DHRS2, CLDN7, HSPA4L, VNN1, DUT, WNT5A, BCL2L11, BTG1, F7, CYCS, ERCC1, GCNT2, CACNA2D1, BMP2K,
CYP4B1, KRT8, BASP1, MTHFD2, PROM1, RPSA, DNAJB9, AGR2, LHB, ABCA1, MCM2, PRC1, ACOT1, MAF, COL3A1, LDLR, RPS27L, ACADM, SLC22A1, CFD, SFN, GBP2, HSPA1B, LXN, MSH6,
PGK1, CDKN1C, MAOA, REV1, ALDH8A1, NFKB2, HMMR, AURKB, RHOB, CNN3, PRLR, CASP7, AQP1, ABCC6, CASP12, NR4A2, FKBP5, BCL2L2, SMAD7, PNRC1, CROT, CSRP3, LAMA5, TPM1, FADS1,
PSMC2, IL12A, PLAUR, NAT2, XRCC1, PLA2G2A, NFKBIB, KLF5, STC2, DAD1, PPL, CYP11A1, TUBA1A, C1S, CAPN2, EIF4E, PDK4, THRB, MAPT, PLAT, IGFBP4, CYP8B1, GSTM5, NR0B2, CBS,
PDGFA, MIF, IL11, GPT, SHCBP1, TOB1, CREBBP, TF, CD14, FBXO9, CYP3A7, DCLK1, CKS2, GATA3, COL2A1, RASA2, NFIL3, POLB, HADHB, ANLN, PGF, RPS15A, BDNF, PER2, SLC30A1,
NUSAP1, MCM3, CALR, DFFA, CAMK2A, ECH1, ATP2A2, HSPH1, RAB27B, TRIM24, PSMB4, ABCD3, HMGA2, NDC80, OGG1, LDHA, PSAT1, MRPL33, CYP7A1, ALDH3A1, AHRR, TMSB10, ATR, TDG, KNTC1,
PSMA7, HIVEP2, PPARGC1A, PLD1, CXCL9, ADIPOQ, CP, BMAL1, MECP2, NFIA, KRT19, PIM1, PAH, MFGE8, FADD, CDKN2B, AEN, MGST2, SPTLC2, SLC38A4, GMNN, S1PR1, SERPINA7, CDKN3, IL24,
ALDH1A3, ARRDC3, HNRNPA2B1, ACLY, TERT, KRT15, FTH1, ACACB, RPL6, RASD1, ESR2, BIRC2, KEAP1, PDCD5, SLC19A2, UBE2B, SDCBP, LMO7, BLNK, PF4, IKBKG, MMP10, MAT2A, CCN1, HES1,
ATP5IF1, SCPEP1, ERCC6L, KNSTRN, ELOVL6, FHL2, ECI1, HBB, CCND3, CDC34, HDAC3, RPL27A, HSDL2, CDC6, ACSL4, MGP, MAPK9, NEK2, PPP1R15A, PSMB6, TMT1A, UGT1A4, TGFBR3, CYP2C8, SMC6,
PTGR1, CITED2, PRDX6, AKAP12, TBX3, TGFB2, EDN1, DPYD, APOC3, RND3, MCM7, ACSL3, MIR96, THRA, FSHB, SLC40A1, DIO2, CRP, KRT14, CSTB, MAP2K1, ASPM, SOCS3, POU2F1, EEF2,
A2M, PIR, FOXM1, PHLDA1, NCF1, CCNC, HSPA8, TNFRSF12A, MBP, INHBA, FMO1, DBI, HEXB, LTA, SELL, DDB2, PIK3R3, NR1H2, GLRX, CCNF, SESN1, TTR, CCND2, ACAA1, ANAPC5,
KAT6B, CTSS, HMGCS2, SLC22A8, AKR1C2, ERBB2, NT5DC2, APLN, PTEN, IL5, EREG, PTGDS, CTSB, BMP4, COL12A1, IL2RB, DIDO1, SP1, PSMD12, CD8A, CAST, CEP55, FOXQ1, EIF4A2, GLA,
RPL13, F8, ACTB, RAN, EMP1, CAV1, C3, ADORA3, HDAC2, LY6E, CCL7, PTGER4, S100A9, CYP2C9, IHH, PEX11A, TDO2, ATP8B1, SOX2, CYB5B, TAT, HSD17B2, CLYBL, HSPB7, EPS15,
ACAP2, LTBP2, RIPK4, INS, ACE, JUND, PTHLH, HAMP, TPM3, ATF6, GJB2, DNMT3B, DYNLL1, ESPL1, NSDHL, SMC2, FMO2, PIK3R1, CDK6, CYP2A6, SLC20A1, PLG, CCAR1, PCP4, TCF7,
TUBB4B, CCL20, POMC, ANKRD1, TNFAIP2, RPS19, TUBA4A, ACHE, BCL2A1, DKK1, BHMT, PDGFB, NR1D1, NCAPH, GSTT2, CAPG, PLK4, SOCS2, USP2, VAV2, TBK1, BMP5, MAFF, BNIP3, ALDH2,
INHBE, SAT1, AKR1D1, TLR3, PLA2G4A, PRKCD, GRN, CASP6, CHRNB1, AIFM2, SEC62, POLR1B, NOLC1, LUM, IL7, CCR7, PRKCB, CDC42, NCF2, DLK2, TAF13, SLC22A2, PDCD4, MAP2K6, IGF2R,
ERCC4, SMAD1, COL5A2, TRAF1, SHH, POLA1, SRSF1, RPS24, CD81, DEFB1, HSD11B2, F2, SLC7A5, DNAJB4, BRCA2, PSRC1, KRT18, FST, ATP1B1, NFYA, AMD1, UBR1, RSAD2, CIDEA, MALAT1,
EFNB2, DNAJA1, BUB1B, PTGER2, MLH1, NR4A1, SRD5A1, MGLL, EBP, ACADL, PSMC5, BACE1, TALDO1, SERPINB1, LYZ, TP53INP1, FGG, CYP7B1, PHB1, VLDLR, TGM2, NPPB, HSD17B7, HTATIP2, CA3,
SLC6A6, INHBB, NFIX, PRDX1, SLC7A11, SYF2, ANXA3, SCTR, CCNG2, NOC3L, TRAF3, GH1, ACAN, TXN, NEXN, COMT, APOA2, IRS1, GRIA3, BMP6, CXCL13, XAF1, ACP3, ARAF, ITGAM,
TXNIP, SRXN1, RCHY1, HMOX2, MUC1, CRAT, LTB, FGB, HNF4A, MIR494, ITGA1, APOC2, CCR4, LIF, CCR2, ADORA2A, CDCA8, PLOD2, ORM1, PLIN2, GCLM, POLE2, BCOR, TIMM10B, SPEN,
TYRP1, SPC24, SLC2A4, ALDOA, MAT1A, BIK, TNFSF4, TRIM16, CDH3, RPL17, DTYMK, TSPAN8, CA2, IFRD1, B2M, LSS, ITPR1, ITGB4, CDCA3, ECT2, DECR1, COL27A1, MIR200C, MLF2, NDRG1,
LRP11, ALCAM, GLS2, LPIN1, CXCR3, APRT, LAMP1, SLC22A9, NISCH, RCAN2, VCL, C1QB, YWHAZ, GSTM4, DUSP4, GAPDH, VMP1, RGCC, SULT1C2, PSMC1, XRCC6, MMD, NOTCH1, WNT1, TICAM1,
APOA1, PIGP, PON1, MRPL16, ZEB1, HELLS, CKM, CES1, ENO1, SLC27A2, ETS1, NT5E, NES, DDR1, RACGAP1, ABCC9, CAPN1, HSD3B1, NREP, GATA6, RHOJ, TMEM184C, RPL36, TM6SF2, RPL26,
COMMD3, HNRNPU, FUT8, DICER1, PSMC6, RPL10, RPS3, FLT1, CASP4, KLF2, KPNA2, LEPR, MPG, PLD2, NET1, RPS3A, EPS8, HBA1, ZEB2, E2F3, PSMC3IP, FBN1, COL18A1, CHAT, CTH,
TENM2, HSBP1, MTF2, BLCAP, CPT1A, RGS4, PBK, F10, RGN, FCER1G, WWOX, LY96, MKNK2, AQP7, CH25H, MAP4K4, TBL1XR1, UBC, CHAC1, HDC, IFIT1, PLA1A, H2BC21, PSMC3, ELAVL1,
PABPC1, TMX1, GALNT15, SCX, SPR, ASB13, ADAMTS2, SSBP2, CHMP3, EPCAM, CPT2, ELK1, UCP2, GADD45G, IGFBP5, HNMT, RFC5, DKC1, DMBT1, KAT2B, ETV5, DNAJA2, KIF22, CCT3, BCL10,
IDE, ATP5MC1, TFAM, DIO1, DLGAP4, WNT10A, ARHGAP24, CELSR1, H19, FSTL1, CENPF, PCK2, AKR1B10, RXRG, SPHK1, ADAMTS1, FYN, SPON1, MRC1, ASPA, KPNB1, CLK2, ASIP, ZNF354A, IMPACT,
CLPX, PI4K2B, HBEGF, UGDH, MME, CD9, CEBPD, ANP32A, SLCO2A1, H2AZ1, TRAF6, CNN1, SLCO1B3, ACAA2, CPT1B, PLCG1, ADSS2, GAS2L3, ARL3, FABP6, RERG, DVL1, TPO, NPC2, SERPINB5,
HOXA1, DST, ERCC5, PSMD1, ABCG1, SKP2, BAMBI, SERPINC1, NOCT, RAMP1, PLPP3, PTGER1, PIGA, CD40, RUNX2, SPRY2, USP18, ROCK2, TMSB4X, PPP4R2, VCP, MX2, TPD52, SIK1, RPL12,
DIAPH3, ACO1, UBR2, IL17A, NPDC1, MLPH, PLEKHA5, PKM, REN, OLFML3, FUS, SLC37A4, MET, DAPK1, HP, JAG1, AGTR1, HADH, XRCC3, DOCK9, CCL17, PDCD2, RBX1, MELK, CLCN5,
CTPS2, JCHAIN, PLEKHB1, H1-0, FAR1, GLI3, GUSB, PMP22, CSF1, CCDC116, USP6NL, VPS8, ITGA4, NFATC1, LGALS3BP, TCF19, NQO2, CXCL11, CDKN2C, KDR, POLE3, ABHD1, EHD3, STAU2, MPDZ,
ORM2, HSD17B4, NR3C2, GRB2, CYP51A1, SFRP1, PRSS8, FOXP1, MYO1B, ATP5F1B, RET, TLR2, PSMB3, FAT1, CKAP2, TRADD, EEF1G, LMCD1, IER2, TFF3, GPM6B, FABP5, MIR203A, PRIM1, NUF2,
CD63, TNFRSF19, ADORA2B, TNFAIP6, ABCB6, SERPINA3, DMGDH, TLE4, MAGED2, ABCG5, RNF13, ZMYND8, DDC, PSMB1, PC, MCAM, PSMA4, FABP2, HNF1A, CSK, CYP2D6, CYP26A1, CXCL5, CAMK2B, CPE,
ELN, SMOX, MTTP, FMO5, PIK3R5, CDC25B, THRSP, FAM162A, OPA1, CDK2AP2, USP15, GRK6, NPAS2, TBX21, ARHGAP5, MC1R, GTF2E2, MIR99A, ENC1, ADAM17, ALDH1B1, TGM1, POSTN, INSIG2, CYP24A1,
ARPP19, MIR34A, MPZL1, TRPM4, CDC27, STAG2, RTKN, SF3B1, COL5A1, PTPN11, MVP, IL1RN, ITGA2, NCOA1, HIPK2, CREM, CGA, TACC3, BHLHE40, SLC25A20, NOL3, CD47, ID4, PPP2CA, TRIP13,
FMO3, MS4A1, NUDT21, MAPKAPK3, ARHGEF2, RASSF4, H2BC9, LBR, HIBCH, NARS2, LSM10, VDR, FOXO1, TSC22D3, DLGAP5, RELN, ACTC1, TFPI, ATF2, TNFRSF1B, SLC25A30, FANCC, BTF3, XPO1, SARS1,
PIAS1, CENPI, FRMD4A, TPP2, ERP29, THY1, OSGIN1, GSTK1, PNPLA2, PDGFRA, ARG2, TLR4, SNCA, CMAS, PHF20, MED21, XRCC5, CEBPG, SLC35E3, DDAH1, GPD2, SORD, OIT3, CNOT6L, ACOT2,
SOCS1, SLK, ANTXR1, KIF18A, GALM, HMGN2, GOLGA4, MYOF, C6, DHCR7, NFIB, LMNA, HPGD, GPC3, TMEM158, DBT, CENPU, TIPIN, KITLG, NUP58, NR1D2, ADIPOR2, HNRNPR, SLCO2B1, DAB2,
KIF1A, DBP, TRIB1, TEF, MDH1, MEX3B, PKP1, PAK4, RNF26, UNC50, USP4, CCL11, CDH2, MAP1LC3B, HSP90AB1, GOT1, BCHE, IL15, IDH2, IFIT3, TMED2, UBE2L3, TANK, REEP6, DNAJA4,
UBE2H, GSPT1, OAS1, DLK1, PHIP, CPEB2, CDO1, BLVRB, HADHA, GRIN2B, GCH1, FGFR1, ATP6V1D, WNT4, RASL11B, PLEKHF1, FEN1, DHRS7, RASSF1, DUSP14, LMAN1, SQOR, NDRG2, LTC4S, SLC1A5,
TNFRSF11A, HDAC10, MRPS2, MRPL15, MAPK15, NADK2, ALAS1, RGS16, FOSB, GNAS, PDIA3, PGD, SMO, PSMB7, COX6A2, CD52, RPA1, CAVIN2, DHODH, RABGAP1L, CD274, RALGAPB, PPP3CA, ZWINT, CD40LG,
DDIT4, TUBA1C, CAPZA2, SOD3, SLC22A6, EXOC2, SNRPE, MPHOSPH9, ATP10A, TMEM37, TSKU, SULF1, IL10RB, CACNA1A, ELF2, HPS3, NID2, NFKBIZ, P2RX4, ANP32E, PRKD3, SNX10, TCF3, EIF2S2, GULOP,
UGP2, SLCO3A1, LCAT, GLS, PPP1CB, SEPHS2, FOXO3, NR1H4, RBP4, SFPQ, INMT, PLOD3, HNRNPA3, USP14, RECK, LRRFIP1, OLFM1, NFE2L1, LTBP1, EIF4B, GBP1, PRDX2, SNAI1, EIF5, MVD,
F5, RNF125, MICA, APTX, HECTD1, COX6B2, ING2, CRYZL1, NEDD1, TSGA10, TERF2IP, TSPAN3, ARID1B, KLF6, LOX, RPS7, ITGA7, LIN7A, EMP2, CBX5, ATAD2, FBP2, RPL31, RHEB, PERP,
FBLN2, TCF7L2, CCPG1, PPBP, RANBP1, SLC12A2, CYP21A2, MYO5A, PRNP, SLC24A5, ACTG1, CFL1, CST3, RRM1, LITAF, GSDME, GNE, SERPINA6, PINK1, ALDH18A1, PMEPA1, SLC10A2, SP3, LGALS8, FIGNL1,
ST13, FCGR2A, GLI1
